# rRNA import into mitochondrion (GO:0035928)

Organism: Mus musculus
Source: miEAA, GO Annotations indirect mature

microRNAs (1):
mmu-miR-124-3p
